Organism: Homo sapiens
Source: miEAA, miRWalk GO mature

microRNAs (36):
hsa-miR-155-5p, hsa-miR-34a-5p, hsa-miR-320a-3p, hsa-miR-17-5p, hsa-let-7a-5p, hsa-miR-7-5p, hsa-miR-1226-3p, hsa-miR-100-5p, hsa-miR-26a-5p, hsa-miR-186-5p, hsa-miR-10b-5p, hsa-miR-18a-5p, hsa-miR-93-5p, hsa-miR-221-3p, hsa-miR-20a-5p, hsa-miR-769-5p, hsa-miR-26b-5p, hsa-miR-24-3p, hsa-let-7b-5p, hsa-miR-1296-5p, hsa-miR-23b-3p, hsa-miR-1229-3p, hsa-miR-15b-5p, hsa-miR-21-5p, hsa-miR-331-3p,
hsa-miR-101-3p, hsa-miR-484, hsa-miR-10a-5p, hsa-miR-146a-5p, hsa-miR-92a-3p, hsa-miR-1-3p, hsa-miR-191-5p, hsa-miR-615-3p, hsa-miR-18b-5p, hsa-miR-19b-3p, hsa-miR-124-3p

microRNA set: GO0010390 histone monoubiquitination
